# NPM1 (nucleophosmin 1)

Organism: Homo sapiens
Source: TFLink, small-scale evidence

Targets (11):
- CDKN1A (cyclin dependent kinase inhibitor 1A): inferred by curator [TRRUST]; PMID 19221506, 29087512
- USP7 (ubiquitin specific peptidase 7): inferred by curator [TRRUST]; PMID 23183427, 29087512
- MDM2 (MDM2 proto-oncogene): inferred by curator [TRRUST]; PMID 23393136, 29087512
- DNMT1 (DNA methyltransferase 1): inferred by curator [TRRUST]; PMID 29087512, 19887607
- ELF4 (E74 like ETS transcription factor 4): inferred by curator [TRRUST]; PMID 23393136, 29087512
- TAF1A (TATA-box binding protein associated factor, RNA polymerase I subunit A): inferred by curator [TRRUST]; PMID 29087512, 17069796
- CCND1 (cyclin D1): inferred by curator [TRRUST]; PMID 29087512, 18625744
- PTPN6 (protein tyrosine phosphatase non-receptor type 6): inferred by curator [TRRUST]; PMID 29087512, 16825495
- RPL3 (ribosomal protein L3): inferred by curator [TRRUST]; PMID 29087512, 21705779
- BRD4 (bromodomain containing 4): inferred by curator [TRRUST]; PMID 24220271, 29087512
- ATF5 (activating transcription factor 5): inferred by curator [TRRUST]; PMID 22528486, 29087512
